exophthalmos
Homo sapiens, Harmonizome dataset DISEASES Text-mining Gene-Disease Association Evidence Scores

An eye disease that is characterized by a bulging of the eye anteriorly out of the orbit. (Human Disease Ontology, DOID_9370)

Set type: disease
Association: gene-disease associations from automated text-mining of biomedical literature
Measurement: association by text-mining

Genes (144):
PABPN1, PITX1, EIF6, FGFR2, TSHR, TRH, APPL1, TG, GPHB5, TPO, ARHGAP11B, NF1, SCYL1, MTMR10, CASQ2, OTUD7A, PRMT3, CASQ1, CD34, DNAJB1, RDH13, PAF1, SYT5, MYH7, FAF2,
OR5AC2, SST, ARIH2, MYH6, PRTN3, PCOLCE, TFPT, MUSTN1, FKBP1C, RNF135, KLF13, GPHA2, FGFR3, SLC25A16, CD68, TFAP2A, NALF2, SNX10, CPT1C, KNTC1, PGBD1, CD99, SDCBP, HNRNPC, KIF21A,
GMFB, PRMT1, IL11RA, HSPA4, MAGEA9B, MAGEA9, SNW1, ENO2, FLNA, BRDT, SRL, POMC, PRSS50, HLA-DRB1, MBD5, SYNM, NCAM1, HNRNPA1, FAN1, SYP, SNRNP40, CD79A, FMN2, HSPH1, HNRNPDL,
HBA2, CHST3, MLF1, SRSF3, MYOG, FGFR1, MYH2, CRP, CD163, HBA1, NLRP7, CYP51A1, MS4A1, RUNX1T1, TLK2, LAX1, KARS1, OSTM1, CD19, MYOD1, SOX6, SLC12A6, SMUG1, FAM20C, PCP2,
AURKAIP1, PARVA, NT5C2, CD59, PABPC1, ARID1B, BCAN, STOM, TRPM1, SRRM1, PRC1, DNAJA1, HMGB2, SCRT1, PDIA3, TNNT1, SIRT1, CLCN7, ADH5, SEPTIN2, PRL, CTLA4, CHRNA7, TCIRG1, NF2,
IL6R, PTBP1, AMPD1, TOB1, BCO1, CELF1, SSTR3, F8, CLDN11, ARHGEF16, FLNB, DHDH, GFAP, BBC3, LSS, TBK1, HNRNPK, MYF5, SETD1A
